Gene set: Macrophage Decidua Human
Species: Homo sapiens
Database: Enrichr library CellMarker 2024
Set type: marker genes of a cell type
Resource: http://bio-bigdata.hrbmu.edu.cn/CellMarker/

Genes (10):
CCL3, MS4A4A, HAMP, FOLR2, SELENOP, PLTP, VSIG4, KLF2, FCGR3A, EGR2
